Penttinen-Aula Syndrome
Rattus norvegicus, Rat Genome Database disease ontology annotations

Identifier: DOID:9004860
Synonyms: ACROOSTEOLYSIS-KELOID-LIKE LESIONS-PREMATURE AGING SYNDROME; PENTT; Penttinen syndrome; premature aging syndrome Penttinen type
Parent terms: is a syndrome; is a progeria; is a Acro-Osteolysis; is a Congenital Limb Deformities
Evidence codes: ISO sequence orthology

Genes annotated directly (1):
- Pdgfrb (platelet derived growth factor receptor beta): ISO from CTD; ISO from OMIM; ISO from ClinVar PMID:12181311
